Organism: Saccharomyces cerevisiae S288C
Source: Gene Ontology annotations
Aspect: biological process
Evidence codes: IEA electronic annotation

Genes annotated directly (2):
- BUD17 (putative pyridoxal kinase BUD17): involved in, IEA
- BUD16 (putative pyridoxal kinase BUD16): involved in, IEA

Further genes annotated to more specific terms (47):
- ABZ1 (4-amino-4-deoxychorismate synthase)
- ABZ2 (aminodeoxychorismate lyase ABZ2)
- BIO1
- BIO2 (biotin synthase)
- BIO3 (adenosylmethionine-8-amino-7-oxononanoate transaminase)
- BIO4 (dethiobiotin synthase)
- BIO5 (Bio5p)
- BIO6
- DFR1 (dihydrofolate reductase)
- ECM31 (3-methyl-2-oxobutanoate hydroxymethyltransferase)
- FMN1 (riboflavin kinase)
- FMS1 (polyamine oxidase)
- FOL1 (trifunctional dihydropteroate synthetase/dihydrohydroxymethylpterin pyrophosphokinase/dihydroneopterin aldolase FOL1)
- FOL2 (GTP cyclohydrolase I)
- FOL3 (dihydrofolate synthase)
- HMT1 (protein-arginine omega-N methyltransferase HMT1)
- ISA1 (Fe-binding Fe/S cluster assembly protein ISA1)
- ISA2 (Isa2p)
- MIS1 (trifunctional formate-tetrahydrofolate ligase/methenyltetrahydrofolate cyclohydrolase/methylenetetrahydrofolate dehydrogenase MIS1)
- PAN5 (2-dehydropantoate 2-reductase PAN5)
- PAN6 (pantoate--beta-alanine ligase PAN6)
- PDX3 (pyridoxamine-phosphate oxidase PDX3)
- PHO3 (acid phosphatase PHO3)
- RIB1 (GTP cyclohydrolase II)
- RIB2 (bifunctional DRAP deaminase/tRNA pseudouridine synthase RIB2)
- RIB3 (3,4-dihydroxy-2-butanone-4-phosphate synthase RIB3)
- RIB4 (lumazine synthase RIB4)
- RIB5 (riboflavin synthase)
- RIB7 (2,5-diamino-6-(ribosylamino)-4(3H)-pyrimidinone 5'-phosphate reductase)
- RKI1 (ribose-5-phosphate isomerase RKI1)
- SNO1 (putative pyridoxal 5'-phosphate synthase)
- SNO2 (putative pyridoxal 5'-phosphate synthase)
- SNO3 (putative pyridoxal 5'-phosphate synthase)
- SNZ1 (pyridoxine biosynthesis protein SNZ1)
- SNZ2 (pyridoxine biosynthesis protein SNZ2)
- SNZ3 (pyridoxine biosynthesis protein SNZ3)
- THI11 (4-amino-5-hydroxymethyl-2-methylpyrimidine phosphate synthase)
- THI12 (4-amino-5-hydroxymethyl-2-methylpyrimidine phosphate synthase)
- THI13 (4-amino-5-hydroxymethyl-2-methylpyrimidine phosphate synthase)
- THI20 (trifunctional hydroxymethylpyrimidine kinase/phosphomethylpyrimidine kinase/thiaminase)
- THI21 (bifunctional hydroxymethylpyrimidine kinase/phosphomethylpyrimidine kinase)
- THI22 (putative phosphomethylpyrimidine kinase)
- THI4 (thiamine thiazole synthase)
- THI5 (4-amino-5-hydroxymethyl-2-methylpyrimidine phosphate synthase)
- THI6 (bifunctional hydroxyethylthiazole kinase/thiamine-phosphate diphosphorylase)
- THI80 (thiamine diphosphokinase)
- YGR017W (uncharacterized protein)

GO term: water-soluble vitamin biosynthetic process
The chemical reactions and pathways resulting in the formation of any of a diverse group of vitamins that are soluble in water.
Identifier: GO:0042364
Synonyms: water-soluble vitamin anabolism; water-soluble vitamin biosynthesis; water-soluble vitamin formation; water-soluble vitamin synthesis
Parent terms: is a vitamin biosynthetic process
Child terms with annotated genes: biotin biosynthetic process (8); riboflavin biosynthetic process (7); pantothenate biosynthetic process (4); thiamine-containing compound biosynthetic process (13); vitamin B6 biosynthetic process (11); folic acid biosynthetic process (8)
